Niemann-pick disease
Homo sapiens, miEAA, MNDR precursor

microRNAs (4):
hsa-let-7b, hsa-let-7c, hsa-let-7g, hsa-mir-100
